C9orf40 (Homo sapiens): relations recorded in MSigDB transcription factor motif sets

C9orf40 has its expression controlled by ELK1; GABPA; GABPB2.